Organism: Danio rerio
Source: ZFIN single-gene phenotypes, by affected structure or process
Aspect: biological process

Genes whose perturbation gives this phenotype (1):
- dhps (deoxyhypusine synthase): (decreased process quality) AB + MO3-dhps ZDB-PUB-240929-11; (decreased process quality) AB + MO2-dhps ZDB-PUB-240929-11

Phenotype: peptidyl-hypusine biosynthetic process
The modification of peptidyl-lysine to form hypusine, peptidyl-N6-(4-amino-2-hydroxybutyl)-L-lysine, an unusual amino acid synthesized post-translationally.
Identifier: GO:0008612
Synonyms: hypusine anabolism; hypusine anabolism from peptidyl-lysine; hypusine biosynthesis; hypusine biosynthetic process; hypusine biosynthetic process from peptidyl-lysine; hypusine formation
Parent terms: is a biosynthetic process; is a protein maturation
